Organism: Mus musculus
Source: miEAA, GO Annotations indirect mature

microRNAs (8):
mmu-miR-122-5p, mmu-miR-132-3p, mmu-miR-138-5p, mmu-miR-29b-1-5p, mmu-miR-30e-5p, mmu-miR-340-5p, mmu-miR-34b-5p, mmu-miR-362-5p

microRNA set: regulation of DNA damage response, signal transduction by p53 class mediator (GO:0043516)
